Organism: Homo sapiens
Source: ChEA3 tissue library, retina
Content: genes co-expressed with the factor in samples of this tissue

Co-expressed genes (300):
NSD3 TNKS ADGRL2 MARCHF6 UBXN2B NR2C2 UBXN7 SENP7 EMSY MAPK8 KIDINS220 SESTD1 CREB1 UBR5 TRIM24 ZNF608 PLEKHA8 TRIM71 ZNF117 PURG USP42 DMTF1 RNF38 ARHGEF26 ZFP62
NKTR NBPF12 ZNF84 PAN3 PTPRD EPC2 KMT5B KAT6B STOX2 PGAP1 REV1 GRIA2 C2orf68 PUM1 PAX6 RP3-403A15.5 TFDP2 DCAF16 GSK3B PBRM1 TOX TMTC2 NHLRC3 MAP3K7 UBN2
NWD2 MPDZ OGA MED13L ARHGAP21 PTPRO MAGI1 SNAPC3 TSC1 TUT4 SRGAP3 GTF2I FAM13B JAKMIP2 MEIS1 HP1BP3 THSD7A DHX36 SREK1 TRIM33 ZBTB10 KANSL3 MLLT10 TTC14 RFX3
SORCS1 RNF144A PNISR SEMA6A ZKSCAN8 SLC4A8 MON2 SF3B1 ZNF662 PPIEL CCDC14 CREBZF MSL2 ZNF197 AGO4 TIA1 VASH2 AGO1 C2CD5 CCNT2 CDK19 DACH1 ERV3-1 DCP1A MOB3B
KIF5C PLEKHG1 HECTD2 XPR1 PLXNC1 SSBP2 CELF2 KALRN POU3F2 POGZ C9orf72 LATS1 FAM117B FNBP1L KIAA0408 KLF12 ZNF154 WDR27 CCDC39 KMT2E NAA16 CRACD EPM2AIP1 ZC3H13 WDR19
CAMK4 PHF10 CUX2 SFPQ RNPC3 SOX2 TTC21B RUFY2 TRIM52 FZD5 TOP2B RBBP4 STAG3 LGR4 HNRNPDL CHD4 TMEM169 NCAM1 CNR1 ADGRB3 ANKRD10 PDE7A ZDHHC17 MAP1B HNRNPH1
PHF20L1 ZBTB39 ZNF354C SLIT2 RSF1 PHIP RIMS3 ZC2HC1A EPHA5 MED28 SETD5 MED23 DPY19L2 BEND7 CASD1 CHD7 CSRNP3 RBM33 SH3YL1 ZFHX4 MATR3 CPSF6 YTHDC1 ZNF318 BACH2
GTF2IRD2B KIAA1958 CNTRL TRMT10B ATF2 FNBP4 PCMTD1 PCGF3 RGS17 CCDC88A SCN3A SNRPGP10 MASP2 SKIDA1 FUT9 GRIP1 ZNF250 SRSF12 BHLHE22 ATF7IP RP11-213G2.5 KIAA1549 C14orf39 TRDMT1 GREB1
LRRN3 ACVR2B RBM12B CXXC4 PGM2L1 SMARCAD1 LRP6 ZIC5 FRRS1L RCOR3 WDR48 TSTD2 SMAD9 SULT1C4 CBLB NRCAM FAM76B SLC25A36 SECISBP2 YTHDC2 TMTC4 ZC3H12C SOX4 ZNF655 ANKRD50
CEP290 ZNF704 HECTD4 RBM5 PTPRG SPAST GTF2IP1 PLEKHA1 KCNMB4 KCTD16 PTCH1 PPM1L PCDHB15 PIKFYVE WDFY3 PTPRZ1 SEMA5A RIPOR2 PRDM10 FAM184A GPM6A RABGAP1 NIPBL RRN3P1 ZEB2
DTX4 KAT6A MTF2 ZC3H11A TTLL7 TENM4 FAM13C CNOT6 ZSWIM5 NR2C1 CARF ZNF605 PDS5B C8orf44 NSUN6 INTS8 ZKSCAN7 RP11-266L9.6 RP11-248C1.3 ARID4B NAALAD2 YEATS2 AKT3 USP47 CEP170
LHX9 SUDS3 ZNF33B DCLK1 MARCKS DENND11 CAMSAP2 NSD1 CLK1 NEUROG2 TRIM45 MTERF4 SUPT20H FBXO11 KMT2C SLC25A27 PMS1 SCUBE3 ENKUR ZNF248 ZNF22 PRDM13 ACVR2A P2RY12 AGAP4

Transcription factor: ZKSCAN1 (zinc finger with KRAB and SCAN domains 1)
